Organism: Rattus norvegicus
Source: Rat Genome Database disease ontology annotations
Evidence codes: ISO sequence orthology

Genes annotated directly (1):
- Rfwd3 (ring finger and WD repeat domain 3): ISO from OMIM; ISO from ClinVar PMID:17576681

Disease: Fanconi anemia complementation group W
A Fanconi anemia that has material basis in compound heterozygous mutation in the RFWD3 gene on chromosome 16q23.
Identifier: DOID:0060978
Synonyms: FANCW; RFWD3-RELATED CONDITION
Parent terms: is a autosomal recessive disease; is a Fanconi anemia
